Organism: Homo sapiens
Source: ChEA3 tissue library, brain
Content: genes co-expressed with the factor in samples of this tissue

Co-expressed genes (300):
HTN1, ASTN2, TMEM212, CFAP69, RP11-749H20.3, FRK, ZNF471, TCAF2, RPAP2, ZC3H11D, XAF1, KYNU, MYLK3, FSIP2, SHISA9, FAM241A, NOPCHAP1, PARP15, MIPOL1, LDHAL6CP, SULT1B1, KCNE4, CYSLTR1, CFLAR, KLRD1,
CLN5, ODF2L, TPH2, FAM228B, REXO1L1P, CYP3A5, ADAMTSL3, TIGD1, WDPCP, POTEC, TMEM182, AP002962.1, FBXO15, ANKRD36C, CPLANE1, CCDC122, EPPIN, ARHGAP15, ABCA9, ADAM32, CCDC125, TRAPPC3L, FCRL5, RP11-536C10.3, GBP4,
ACSM2A, MORC4, ZSCAN30, SFT2D2, SPTLC3, ATP10B, CAPS2, AL023806.1, SLFN12L, RP11-153M7.3, INTU, TBC1D8B, ACOT11, OPHN1, ALPK1, TMEM45A, ANKRD36, ABCC9, HTN3, BLOC1S6, ORC4, KPNA5, RDH16, BAZ2B, CSPG4P12,
TNFRSF9, HLA-DQA1, MAB21L3, AKR1B15, ATP9B, PNISR, LINC02898, RASEF, REL, AC008072.1, CFAP54, NEDD4, RGPD5, CENPC, CRBN, MPV17L, SPATA6L, KCNK6, ANKRD36B, GLB1L3, KIAA1328, ASB3, C4BPB, TECRL, AGO3,
SOD2, RP1-76C18.1, RP11-484L7.2, MYOM3, RP11-10O17.1, ZNF292, DELEC1, RSPH3, CCDC144A, HTRA4, CCDC30, SHPRH, VN1R110P, TMC2, ZNF37A, GADL1, CA5B, SZT2, TFPI, SLC14A2, TOGARAM2, CHD9, RP11-307A17.2, PCDHA4, ABO,
SHISAL2A, GSTO2, ABCA6, ERVW-1, AHI1, OCLN, OLA1P3, SREK1, CCDC88A, CRACR2A, CTD-2554C21.2, EYS, DYNAP, CCDC144BP, N4BP2L2, SAA3P, TBC1D32, PDE6A, MCOLN3, PHC3, GALR1, ZNF793, NXNL2, HERC4, ASB4,
IGFL4, RP11-69I13.1, CSPP1, MIS18BP1, KLF8, ATP8B3, ANKRD36BP2, CCDC171, CYB5R4, KIR3DX1, STK3, CCDC169, TNRC6B, TPTEP1, RP11-455G16.1, FBXO48, PUS7L, MCTP2, CYB5R5, POLR2J3, NIBAN3, HELB, WTIP, PHIP, FMO5,
RP11-568K15.1, HTR3B, LCLAT1, SLC35A3, ADGRD1, IKZF3, ZNF221, STAG3L3, SPN, APOL4, POU2AF1, POGZ, PGM5P2, KCNMB1, B4GALNT2, RBM25, ZNF562, SOX6, VNN3P, RP11-124L9.2, POU5F2, RP11-434D2.11, FARSB, ADGRF1, CNTNAP3B,
TCF4, TCF23, C2orf81, RP11-402K9.1, ADGRD2, HNRNPA1P54, ADH4, MTRFR, L2HGDH, TTC34, PCMTD1, ARID4A, NEMF, ZNF37BP, PLEKHA5, PKD1L2, MDM4, CPN2, DIP2C-AS1, NPAP1, ZNF791, REV3L, SLC30A2, ZNF638, LHFPL5,
RP11-794P6.2, TMPRSS4, CMB9-14B22.1, PTEN, ZNF19, AKAP13, TOR1AIP2, CCDC66, CTCFL, AL365202.1, TEX35, ZDHHC15, WHAMMP3, LUC7L3, SYTL2, TRA2A, NANOG, TMEM236, RNPC3, MMS22L, SEC14L6, TAC4, ZNF519, RP11-386I23.1, ZNF670-ZNF695,
SRSF6, ANKRD10, ZNF891, ANKLE1, ZNF286A, PPIP5K2, UGGT2, CCDC90B, EFCAB6, RP11-267C16.2, CCL28, IPO9, ANKRD20A5P, EFHC1, MBD5, ZNF667, UGT1A1, HSD17B2, SCART1, ZNF528, CCDC144CP, CLEC4E, ZNF774, CCDC180, SHC4,
KCNG4, ZNF382, CEP95, ANKRD20A1, ZNF571, INTS6, PEAK1, AP5S1, KMT2E, DNAJC10, CEP290, ANKRD20A3P, WHAMMP2, WIZP1, DENND2C, EML6, GRAMD4P3, OPRD1, ZNF480, CARINH, ZNF835, EFCAB3, FAM171B, AC005517.3, NOS1

Transcription factor: ZNF605 (zinc finger protein 605)
